RNF39 (Homo sapiens): relations recorded in curated interaction databases

RNF39 interacts with AP1B1 (IntAct/BioGRID) [PMID 32296183]; DNAAF6 (IntAct/BioGRID) [PMID 32296183]; GOLGA6L9 (IntAct/BioGRID) [PMID 32296183]; KRT27 (IntAct/BioGRID) [PMID 32296183]; MORN3 (IntAct/BioGRID) [PMID 32296183]; RABEP1 (IntAct/BioGRID) [PMID 32296183]; RINT1 (IntAct/BioGRID) [PMID 32296183]; TP53 (BioGRID) [PMID 17719541].